Organism: Gallus gallus
Source: miEAA, miRBase Seed family mature

microRNAs (1):
gga-miR-6696-5p

microRNA set: GCUGUGA
